# 3-methyl-2-oxobutanoate hydroxymethyltransferase activity

Organism: Arabidopsis thaliana
Source: Gene Ontology annotations
Aspect: molecular function
Evidence codes: IBA biological aspect of ancestor; IEA electronic annotation

Catalysis of the reaction: 5,10-methylenetetrahydrofolate + 3-methyl-2-oxobutanoate = tetrahydrofolate + 2-dehydropantoate.

Genes annotated directly (2):
- PANB2 (Phosphoenolpyruvate carboxylase family protein): enables, IEA; IBA
- KPHMT1 (ketopantoate hydroxymethyltransferase 1): enables, IEA; IBA

Identifier: GO:0003864
Parent terms: is a hydroxymethyl-, formyl- and related transferase activity
